RNA binding (GO:0003723)
Caenorhabditis elegans, WormEnrichr library GO Molecular Function AutoRIF Predicted zscore

Set type: genes predicted for the term from their co-expression with genes already linked to it

Genes (200):
aakg-1, afd-1, agef-1, akap-1, ama-1, apa-2, apc-17, atg-9, attf-3, atx-2, B0198.3, B0353.1, B0511.12, bltp-2, bris-1, C06B8.7, C24A8.6, cam-1, cbp-1, cdh-1, chc-1, chd-7, cip-2A, cmtr-1, cnk-1,
coh-1, col-99, crb-1, csk-1, cst-2, daf-1, daf-2, daf-4, denn-4, dgk-4, dhhc-8, dip-2, dlg-1, dnbp-1, dock-11, dpy-21, dys-1, eel-1, egl-27, egl-4, enpl-1, epg-5, etr-1, F07C6.4, F28C1.3,
F39C12.1, F41H10.3, fmil-1, fnip-2, fzr-1, gap-3, gck-4, gei-17, gei-8, gogo-1, gpb-1, H05C05.1, hda-4, hecd-1, hmp-2, hpo-11, hrpu-1, jac-1, K10C3.4, larp-1, lat-1, let-526, let-711, let-765, lin-13,
lin-14, lin-17, lin-36, lin-59, lrp-2, lst-6, M01B12.4, magi-1, magu-1, mask-1, mca-3, mig-38, mnk-1, mrck-1, mtm-10, mtm-3, myrf-2, nhl-2, nhr-119, nlr-1, ntl-4, nurf-1, pad-1, par-1, pcf-11,
pezo-1, phkb-1, pifk-1A, pigw-1, pis-1, plx-1, plx-2, ppm-1.D, pqn-15, pqn-20, pqn-41, pqn-65, pqn-87, ptp-3, R04E5.8, R148.3, rabx-5, rbc-1, rbc-2, reps-1, ret-1, rga-4, rga-9, rig-4, rin-1,
rpi-2, rpm-1, sam-10, sax-7, scc-2, sdc-3, sea-2, sec-16A.1, sel-2, set-16, set-26, shn-1, skn-1, sma-9, snf-6, snrp-200, spc-1, src-1, ssl-1, sur-2, syg-1, T04C9.1, T24B8.7, T28B11.1, taf-6.2,
tbc-13, ten-1, tftc-1, tln-1, tmem-131, toe-4, tol-1, trpp-9, tsct-2, tsg-101, ttc-7, tub-2, ubxn-3, unc-11, unc-116, unc-16, unc-26, unc-33, unc-34, unc-40, unc-44, unc-51, unc-53, unc-73, vab-1,
vab-10, vps-15, vps-50, wdfy-3, wnk-1, wve-1, xrn-1, Y39G10AR.11, Y50D7A.1, Y50D7A.8, Y54G2A.26, Y55B1AR.2, Y59C2A.2, Y60A3A.11, Y71G12B.13, Y75B8A.13, Y75B8A.6, Y79H2A.3, Y92H12A.5, Y92H12BM.1, zfh-2, zfp-1, ZK688.5, zoo-1, zyg-8
